Erythema multiforme
Homo sapiens, Enrichr library Rare Diseases AutoRIF ARCHS4 Predictions

Set type: genes associated with a disease
Resource: https://amp.pharm.mssm.edu/geneshot/

Genes (200):
MX2, APOL3, SIGLEC1, CTSS, SLC43A2, RASSF5, ARHGAP4, OAS2, IRF1, GRAMD1A, TAP1, PIK3R5, CYTH4, SOCS1, MAPKAPK2, PIK3AP1, ITGAX, ACSL1, ANXA11, PARP12, PLAUR, IRF5, SIGLEC9, MGAT1, LGALS9,
STK40, IL10RA, APOBR, RPS6KA1, FMNL1, NOD2, VASP, PFKFB3, CCR1, C5AR1, IFI30, CSF1R, CSK, LSP1, HLA-E, PILRA, SQOR, IFNGR2, PIM3, FGR, GRK2, FCGRT, RHOG, TNFAIP2, PLEKHO1,
TRAF1, IL4R, LAPTM5, RIPK1, TNIP1, ARHGEF1, IRF7, GPR132, PTPN6, HLA-A, ARHGAP30, PPP1R18, SLAMF7, ADAM8, LCP1, ICAM1, ADCY7, ELL, C1QC, NCF1, CD40, MOB3C, AMPD3, TYROBP, FERMT3,
SMAP2, TLR2, ARRB2, PARP10, ARHGAP45, MAN2B1, NFKB2, LILRB2, SLAMF1, GPR84, KCNQ1, CCR5, VAV1, NFKBIE, PLEKHO2, HLA-B, CYBA, TYK2, OGFR, MVP, LILRB4, GPSM3, STX11, CTSH, CD68,
TFEB, SUN2, CYTH1, MYO9B, KLF13, CORO1A, SLC15A3, TEP1, TNFRSF14, MYO1G, FBRS, NINJ1, LYN, HELZ2, LCP2, RAPGEF1, IL1RN, ARHGAP27, NLRC5, TNFRSF1B, ZC3H12A, UNC93B1, CEBPB, EHBP1L1, RIN3,
IRF9, ADORA2A, NCF2, HLA-DRB1, TCIRG1, WAS, OSCAR, PPM1M, NFKB1, CD53, RNF19B, AOAH, EHD1, FURIN, TMEM127, ELF4, RUNX3, C3AR1, TMBIM1, CD4, SBNO2, HCLS1, STAT5A, SPI1, MYD88,
BCL3, WIPF1, NCF1C, TOM1, THEMIS2, EMILIN2, PSAP, SECTM1, DHX58, ADA2, ADGRE5, NADK, LITAF, GBP2, MSC, GNAI2, ARAP1, CTSZ, STAT6, NUCB1, LILRB3, TRIM25, CD274, TGFB1, AP5B1,
LILRB1, EFHD2, AQP9, PRKCD, NCKAP1L, TICAM1, TBC1D2B, SIRPA, STXBP2, PLCB2, SRC, LRP10, ADGRE2, PML, RELB, GAK, SH3BP1, GRN, HCK, TYMP, CTDSP1, GMIP, CHMP4B, ARHGEF2, TNFAIP8
